GO term: eyelid development in camera-type eye
Species: Bos taurus
Database: Gene Ontology annotations
Description: The progression of the eyelid in a camera-type eye from its formation to the mature state. The eyelid is a membranous cover that helps protect and lubricate the eye.
Identifier: GO:0061029
Parent terms: is a animal gross anatomical part developmental process; part of camera-type eye development
Aspect: biological process
Evidence codes: IEA electronic annotation; ISS sequence or structural similarity

Genes annotated directly (3):
- INHBA (inhibin subunit beta A): involved in, ISS; IEA
- OSR2 (odd-skipped related transciption factor 2): involved in, ISS
- TFAP2A (transcription factor AP-2 alpha): involved in, ISS

Genes annotated directly: involved in, IEA (4):
HDAC1, PRICKLE1, STRA6, TWIST1
